# cellular response to phosphate starvation

Organism: Arabidopsis thaliana
Source: Gene Ontology annotations
Aspect: biological process
Evidence codes: IBA biological aspect of ancestor; IDA direct assay; IEA electronic annotation; IEP expression pattern; IGI genetic interaction; IMP mutant phenotype; TAS traceable author statement

Any process that results in a change in state or activity of a cell (in terms of movement, secretion, enzyme production, gene expression, etc.) as a result of deprivation of phosphate.

Genes annotated directly (83):
- NUDT4 (nudix hydrolase homolog 4): involved in, IEA
- LPR1 (Cupredoxin superfamily protein): acts upstream of or within, IMP PMID:17496893; IGI with LPR2, ABCG30 PMID:19666499; IMP PMID:20071375 | involved in, IEA
- PHR1: acts upstream of or within, IMP PMID:16679424; IGI with AT3G24120, PHR1 PMID:34385324
- PDR2 (phosphate deficiency response 2): acts upstream of or within, IMP PMID:19666499
- NUDT21 (nudix hydrolase homolog 21): involved in, IDA PMID:39531477; IEA
- CARA (carbamoyl phosphate synthetase A): acts upstream of or within, IEP PMID:15820655
- MGDC (monogalactosyldiacylglycerol synthase type C): acts upstream of or within, IEP PMID:11553816; IGI with MGD2 PMID:18808455
- PHT1;2 (phosphate transporter 2): acts upstream of or within, IEP PMID:15820655
- ETO1 (tetratricopeptide repeat (TPR)-containing protein): acts upstream of or within, IMP PMID:22623414
- MIPS2 (myo-inositol-1-phosphate synthase 2): acts upstream of or within, TAS PMID:11123795
- NUDT18 (nudix hydrolase homolog 18): involved in, IDA PMID:39531477; IEA
- AT4G39690 (MICOS complex subunit): involved in, IEP PMID:26898467
- AT4G12090 (Cornichon family protein): involved in, IEP PMID:42120613
- SPX3 (SPX domain protein 3): acts upstream of or within, IEP PMID:18315545 | involved in, IEA
- HRS1: acts upstream of or within, IMP PMID:19341407
- PAP12 (purple acid phosphatase 12): acts upstream of or within, IEP PMID:12172020 | involved in, IBA
- AT3G25790 (myb-like transcription factor family protein): involved in, IMP PMID:27419465
- AT5G63060 (Sec14p-like phosphatidylinositol transfer family protein): involved in, IMP PMID:37021761; IBA
- WRKY6 (WRKY family transcription factor): acts upstream of or within, IMP PMID:19934380
- CAT2: acts upstream of or within, IEP PMID:15032878 | involved in, IEA
- RHS13 (root hair specific 13): involved in, IEP PMID:28138059; IMP PMID:28138059; IEP PMID:28837399
- PHO2 (phosphate 2): acts upstream of or within, IMP PMID:16303564
- PHO1;H1 (EXS (ERD1/XPR1/SYG1) family protein): acts upstream of or within, IEP PMID:17461783 | involved in, IEA; IBA
- AT3G42770 (F-box/RNI-like/FBD-like domains-containing protein): acts upstream of or within, IMP PMID:29567663
- RGF2 (root meristem growth factor-like protein): involved in, IEP PMID:25856240; IMP PMID:25856240
- WOL (CHASE domain containing histidine kinase protein): involved in, IMP PMID:15923327
- MYB2 (myb domain protein 2): acts upstream of or within, IMP PMID:23154535
- GRF3: involved in, IEP PMID:17598127; IEP PMID:21094157
- NPC5 (non-specific phospholipase C5): acts upstream of or within, IMP PMID:18564386
- PHT1;1 (phosphate transporter 1;1): acts upstream of or within, IEP PMID:17400898
- RNS1 (ribonuclease 1): acts upstream of or within, IEP PMID:8000425; IEP PMID:9880376
- HK3 (histidine kinase 3): involved in, IMP PMID:15923327
- MGD2 (monogalactosyldiacylglycerol synthase 2): acts upstream of or within, IEP PMID:11553816; IGI with MGDC PMID:18808455
- AT3G24120 (Homeodomain-like superfamily protein): acts upstream of or within, IMP PMID:26586833; IGI with AT3G24120, PHR1 PMID:34385324
- FBX2 (F-box protein 2): acts upstream of or within, IMP PMID:18930958
- PAH1 (Lipin family protein): acts upstream of or within, IGI with PAH2 PMID:19923426
- SPX2 (SPX domain-containing protein 2 (SPX2)): acts upstream of or within, IEP PMID:18315545 | involved in, IEA
- AT3G54470 (uridine 5'-monophosphate synthase / UMP synthase (PYRE-F) (UMPS)): acts upstream of or within, IEP PMID:15820655
- SAB (HYPERSENSITIVE TO PI STARVATION 4): involved in, IMP PMID:22615140
- RGF1 (root meristem growth factor 1): involved in, IEP PMID:25856240; IMP PMID:25856240
- UGP1 (UDP-GLUCOSE PYROPHOSPHORYLASE 1): acts upstream of or within, IEP PMID:11525517
- AT5G03545 (expressed in response to phosphate starvation protein): acts upstream of or within, IMP PMID:16460506
- DGD2 (digalactosyl diacylglycerol deficient 2): acts upstream of or within, IMP PMID:10973486; IEP PMID:11696551
- PLDP2 (phospholipase D P2): acts upstream of or within, IEP PMID:16617110
- PAH2 (phosphatidic acid phosphohydrolase 2): acts upstream of or within, IGI with PAH1 PMID:19923426
- SQD1 (sulfoquinovosyldiacylglycerol 1): acts upstream of or within, IEP PMID:17400898; IMP PMID:9465123
- CBL1 (calcineurin B-like protein 1): acts upstream of or within, IMP PMID:32854072
- CARB (carbamoyl phosphate synthetase B): acts upstream of or within, IEP PMID:15820655
- UPP (uracil phosphoribosyltransferase): acts upstream of or within, IEP PMID:15820655
- TIR1 (F-box/RNI-like superfamily protein): acts upstream of or within, IEP PMID:19106375
- SPX4 (SPX domain-containing protein 4): acts upstream of or within, IEP PMID:18315545 | involved in, IEA
- AT5G35735 (Auxin-responsive family protein): involved in, IDA PMID:38212310
- PPCK2 (phosphoenolpyruvate carboxylase kinase 2): acts upstream of or within, IEP PMID:17376028
- SQD2 (sulfoquinovosyldiacylglycerol 2): acts upstream of or within, IMP PMID:11960029 | involved in, IEP PMID:11960029
- AT3G25795 (ncRNA): acts upstream of or within, IEP PMID:19854858
- CLE14 (CLAVATA3/ESR-RELATED 14): involved in, IDA PMID:28586647
- NUDT16 (nudix hydrolase homolog 16): involved in, IEP PMID:41165244
- BGLU21 (Glycosyl hydrolase superfamily protein): acts upstream of or within, TAS PMID:7640358 | involved in, IEP PMID:9177312
- LPR2 (Cupredoxin superfamily protein): acts upstream of or within, IMP PMID:17496893; IGI with LPR1, ABCG30 PMID:19666499 | involved in, IEA
- PHF1 (phosphate transporter traffic facilitator1): acts upstream of or within, IEP PMID:17400898
- AT1G25550 (myb-like transcription factor family protein): acts upstream of or within, IGI with HRS1, AT1G25550, AT1G68670, AT3G25790 PMID:31811679
- AL6 (alfin-like 6): acts upstream of or within, IMP PMID:23432399
- CAT1 (catalase 1): acts upstream of or within, IEP PMID:15032878 | involved in, IEA
- SPX1 (SPX domain-containing protein 1): acts upstream of or within, IEP PMID:18315545 | involved in, IEA
- BHLH32 (basic helix-loop-helix 32): acts upstream of or within, IMP PMID:17376028
- AT1G18420 (aluminum activated malate transporter family protein): acts upstream of or within, IMP PMID:30239977
- FRD3 (MATE efflux family protein): acts upstream of or within, IMP PMID:27121119
- PHO1 (phosphate 1): acts upstream of or within, IEP PMID:17461783 | involved in, IEA; IBA
- PLDEPSILON (phospholipase D alpha 4): acts upstream of or within, IMP PMID:19143999
- NPC3 (non-specific phospholipase C3): acts upstream of or within, IEP PMID:20045079
- NUDX13 (nudix hydrolase homolog 13): involved in, IEP PMID:41165244
- PAP10 (purple acid phosphatase 10): acts upstream of or within, IMP PMID:21941000; IMP PMID:9821687 | involved in, IBA
- PYRB (PYRIMIDINE B): acts upstream of or within, IEP PMID:15820655
- MYB62 (myb domain protein 62): acts upstream of or within, IEP PMID:19529828
- PS2: involved in, IEP PMID:21122813
- PPC1 (phosphoenolpyruvate carboxylase 1): acts upstream of or within, IDA PMID:19228119 | involved in, IDA PMID:19228119
- PCK1 (phosphoenolpyruvate carboxykinase 1): acts upstream of or within, IEP PMID:17376028
- SIZ1 (DNA-binding protein with MIZ/SP-RING zinc finger, PHD-finger and SAP domain-containing protein): acts upstream of or within, IMP PMID:21156857
- NUDT17 (nudix hydrolase homolog 17): involved in, IDA PMID:39531477; IEA
- CAT3: acts upstream of or within, IEP PMID:15032878 | involved in, IEA
- PERK13 (root hair specific 10): involved in, IEP PMID:34620427
- TOM40 (translocase of the outer mitochondrial membrane 40): involved in, IEP PMID:26898467
- RIF10 (polyribonucleotide nucleotidyltransferase): acts upstream of or within, IMP PMID:19710229

Genes annotated directly: involved in, IBA (5):
PAP11 PAP19 PAP25 PAP5 PAP6

Shown not to apply (1):
- PLDP1 (phospholipase D P1): involved in, IEP PMID:16617110

Identifier: GO:0016036
Parent terms: is a cellular response to starvation
